Organism: Caenorhabditis elegans
Source: WormEnrichr library Coexpression Predicted GO Biological Process 2018
Set type: genes predicted for the term from their co-expression with genes already linked to it

Genes (61):
act-2, ari-1.2, bub-3, bud-31, capg-2, ccch-5, cdk-1, cdl-1, crn-1, ctf-4, cyb-1, cyk-4, dpl-1, dscc-1, dsh-2, efl-1, ergo-1, F56F11.4, flh-1, fzy-1, hcp-6, hel-1, hsr-9, kbp-2, kle-2,
lin-35, lin-53, lin-54, lin-65, mcm-10, mcm-4, mcm-7, mdf-2, mis-12, mrg-1, mys-1, nasp-2, pcn-1, pig-1, pold-2, pri-1, ran-1, rfc-3, rnr-1, rnr-2, rpa-1, rpa-2, rsp-6, set-1, skp-1,
snfc-5, srrt-1, sut-6, swsn-2.2, T19H12.2, tba-1, tdp-1, tipn-1, ung-1, wdr-5.1, zen-4

Gene set: mRNA 3'-end processing (GO:0031124)
